# PHENYLBUTAZONE

Organism: Homo sapiens
Source: DGIdb

Targets (12):
- CYP2D6 (cytochrome P450 family 2 subfamily D member 6 (gene/pseudogene)): DTC
- PTGS1 (prostaglandin-endoperoxide synthase 1): inhibitor; ChEMBL, GuideToPharmacology
- FPR1 (formyl peptide receptor 1): DTC
- EHMT2 (euchromatic histone lysine methyltransferase 2): DTC
- CYP1A2 (cytochrome P450 family 1 subfamily A member 2): DTC
- ALB (albumin): DTC
- PTGIS (prostaglandin I2 synthase): TEND, TdgClinicalTrial
- NR1I2 (nuclear receptor subfamily 1 group I member 2): PharmGKB
- CYP2C19 (cytochrome P450 family 2 subfamily C member 19): DTC
- PTGS2 (prostaglandin-endoperoxide synthase 2): inhibitor; ChEMBL, GuideToPharmacology, TEND, TTD, TdgClinicalTrial
- CYP3A4 (cytochrome P450 family 3 subfamily A member 4): DTC
- CYP2C9 (cytochrome P450 family 2 subfamily C member 9): DTC
